Disease: hypermanganesemia with dystonia 2
Species: Rattus norvegicus
Database: Rat Genome Database disease ontology annotations
Description: A hypermanganesemia with dystonia that is characterized predominantly by loss of motor milestones in the first years of life and has material basis in homozygous mutation in the SLC39A14 gene on chromosome 8p21.
Identifier: DOID:0080537
Synonyms: HMNDYT2
Parent terms: is a hypermanganesemia with dystonia
Evidence codes: ISO sequence orthology

Genes annotated directly (1):
- Slc39a14 (solute carrier family 39 member 14): ISO from OMIM; ISO from ClinVar PMID:25741868
